Ganglioside GD1b (d18:1/26:0)
Homo sapiens, Harmonizome dataset HMDB Metabolites of Enzymes

Link: http://www.hmdb.ca/metabolites/HMDB11835
Set type: metabolite
Association: protein-metabolite associations by manual literature curation
Measurement: association by literature curation

Genes (39):
B3GALT5, B3GNT5, CD1A, CD1B, CD1C, CD1D, CD1E, CPTP, GBA2, GBGT1, GLTP, GLTPD2, GM2A, GPAA1, LBP, NPC2, PIGA, PIGB, PIGC, PIGF, PIGG, PIGH, PIGK, PIGL, PIGM,
PIGN, PIGO, PIGP, PIGQ, PIGS, PIGT, PIGU, PIGV, PIGW, PIGX, PIGY, PIGZ, PLEKHA8, PLEKHA8P1
